Phenotype: abnormal myocardial fiber sodium currents
Species: Mus musculus
Database: Mouse Genome Informatics, Mammalian Phenotype annotations of single-gene genotypes
Description: any anomaly in the electrical currents produced by cardiac sodium ion channels, typically measured using  whole-cell patch-clamp techniques
Identifier: MP:0020347
Synonyms: abnormal cardiomyocyte sodium currents
Parent terms: is a abnormal myocardial fiber currents

Genes whose perturbation gives this phenotype (3):
- Ryr2 (ryanodine receptor 2, cardiac): Ryr2<em1Swch>/Ryr2<+> PMID:33536282
- Scn5a (sodium channel, voltage-gated, type V, alpha): Scn5a<tm1.1Iba>/Scn5a<+> PMID:30144447
- Xirp1 (xin actin-binding repeat containing 1): Xirp1<tm1Jl>/Xirp1<tm1Jl> PMID:17766470
